Chaperonin-mediated protein folding
Homo sapiens, Harmonizome dataset Reactome Pathways 2014

Link: http://www.reactome.org/PathwayBrowser/#/R-HSA-390466
Set type: pathway

Genes (48):
- ACTB (actin beta)
- AP3M1 (adaptor related protein complex 3 subunit mu 1)
- ARFGEF2 (ARF guanine nucleotide exchange factor 2)
- CCT2 (chaperonin containing TCP1 subunit 2)
- CCT3 (chaperonin containing TCP1 subunit 3)
- CCT4 (chaperonin containing TCP1 subunit 4)
- CCT5 (chaperonin containing TCP1 subunit 5)
- CCT6A (chaperonin containing TCP1 subunit 6A)
- CCT7 (chaperonin containing TCP1 subunit 7)
- CCT8 (chaperonin containing TCP1 subunit 8)
- FBXL3 (F-box and leucine rich repeat protein 3)
- FBXL5 (F-box and leucine rich repeat protein 5)
- FBXO4 (F-box protein 4)
- FBXO6 (F-box protein 6)
- FBXW10 (F-box and WD repeat domain containing 10)
- FBXW2 (F-box and WD repeat domain containing 2)
- FBXW4 (F-box and WD repeat domain containing 4)
- FBXW5 (F-box and WD repeat domain containing 5)
- FBXW7 (F-box and WD repeat domain containing 7)
- FBXW9 (F-box and WD repeat domain containing 9)
- FKBP9 (FKBP prolyl isomerase 9)
- KIF13A (kinesin family member 13A)
- KIFC3 (kinesin family member C3)
- LONP2 (lon peptidase 2, peroxisomal)
- NOP56 (NOP56 ribonucleoprotein)
- PFDN1 (prefoldin subunit 1)
- PFDN2 (prefoldin subunit 2)
- PFDN4 (prefoldin subunit 4)
- PFDN5 (prefoldin subunit 5)
- PFDN6 (prefoldin subunit 6)
- SKIC2 (SKI2 subunit of superkiller complex)
- SPHK1 (sphingosine kinase 1)
- TCP1 (t-complex 1)
- TUBA1A (tubulin alpha 1a)
- TUBA1B (tubulin alpha 1b)
- TUBA1C (tubulin alpha 1c)
- TUBA3C (tubulin alpha 3c)
- TUBA4A (tubulin alpha 4a)
- TUBB1 (tubulin beta 1 class VI)
- TUBB2A (tubulin beta 2A class IIa)
- TUBB2B (tubulin beta 2B class IIb)
- TUBB3 (tubulin beta 3 class III)
- TUBB4A (tubulin beta 4A class IVa)
- TUBB4B (tubulin beta 4B class IVb)
- TUBB6 (tubulin beta 6 class V)
- USP11 (ubiquitin specific peptidase 11)
- VBP1 (VHL binding protein 1)
- XRN2 (5'-3' exoribonuclease 2)
